negative regulation of plasma lipoprotein oxidation
Rattus norvegicus, Gene Ontology annotations

Any process that stops, prevents, or reduces the frequency, rate or extent of lipoprotein particle oxidation, occurring in the blood plasma.

Identifier: GO:0034445
Parent terms: is a regulation of plasma lipoprotein oxidation; is a negative regulation of cellular component organization; is a negative regulation of multicellular organismal process
Regulates: negatively regulates plasma lipoprotein particle oxidation
Aspect: biological process
Evidence codes: IEA electronic annotation; ISO sequence orthology

Genes annotated directly (2):
- Apom (apolipoprotein M): involved in, ISO
- Apoa4 (apolipoprotein A4): involved in, IEA; ISO

Shown not to apply (1):
- Pon1 (paraoxonase 1): involved in, ISO
